Organism: Homo sapiens
Source: Harmonizome dataset GeneSigDB Published Gene Signatures
Set type: PubMedID
Association: gene-PubMedID associations by PubMedID of publication reporting gene signature
Measurement: association by data aggregation

Genes (67):
- CYP39A1 (cytochrome P450 family 39 subfamily A member 1)
- CSRP1 (cysteine and glycine rich protein 1)
- ABCC4 (ATP binding cassette subfamily C member 4 (PEL blood group))
- RPS11 (ribosomal protein S11)
- KLK2 (kallikrein related peptidase 2)
- SFRP1 (secreted frizzled related protein 1)
- PTGDS (prostaglandin D2 synthase)
- TAOK3 (TAO kinase 3)
- PTPRN2 (protein tyrosine phosphatase receptor type N2)
- STAG2 (STAG2 cohesin complex component)
- LMOD1 (leiomodin 1)
- MSMB (microseminoprotein beta)
- RPL37A (ribosomal protein L37a)
- RDH11 (retinol dehydrogenase 11)
- ALDH3A2 (aldehyde dehydrogenase 3 family member A2)
- TPM2 (tropomyosin 2)
- MATN2 (matrilin 2)
- MT1F (metallothionein 1F)
- CTBS (chitobiase)
- QDPR (quinoid dihydropteridine reductase)
- TIPARP (TCDD inducible poly(ADP-ribose) polymerase)
- ZFP36 (ZFP36 zinc finger CCCH-type)
- PCP4 (Purkinje cell protein 4)
- EPHX2 (epoxide hydrolase 2)
- CDC50B (cell division cycle 50 P4-ATPase accessory subunit B)
- CPE (carboxypeptidase E)
- ANXA3 (annexin A3)
- SORD (sorbitol dehydrogenase)
- ANKRD1 (ankyrin repeat domain 1)
- PART1 (prostate androgen-regulated transcript 1)
- KIF5C (kinesin family member 5C)
- ACTA2 (actin alpha 2, smooth muscle)
- KLK3 (kallikrein related peptidase 3)
- LAMP2 (lysosome associated membrane protein 2)
- ACP3 (acid phosphatase 3)
- RPL27 (ribosomal protein L27)
- HGD (homogentisate 1,2-dioxygenase)
- TRPM8 (transient receptor potential cation channel subfamily M member 8)
- IQGAP2 (IQ motif containing GTPase activating protein 2)
- CALR (calreticulin)
- CNN1 (calponin 1)
- DMXL1 (Dmx like 1)
- CCN1 (cellular communication network factor 1)
- TSPAN1 (tetraspanin 1)
- KRT18 (keratin 18)
- EIF5A (eukaryotic translation initiation factor 5A)
- PDE4B (phosphodiesterase 4B)
- GMPR (guanosine monophosphate reductase)
- CIRBP (cold inducible RNA binding protein)
- MEIS2 (Meis homeobox 2)
- KLF6 (KLF transcription factor 6)
- GSTT1 (glutathione S-transferase theta 1)
- ALDH1A3 (aldehyde dehydrogenase 1 family member A3)
- DHRS7 (dehydrogenase/reductase 7)
- RPL27A (ribosomal protein L27a)
- DPP4 (dipeptidyl peptidase 4)
- PDZRN3 (PDZ domain containing ring finger 3)
- MYH11 (myosin heavy chain 11)
- GHR (growth hormone receptor)
- TAGLN (transgelin)
- ACTG2 (actin gamma 2, smooth muscle)
- ABAT (4-aminobutyrate aminotransferase)
- PLN (phospholamban)
- MYLK (myosin light chain kinase)
- EGR1 (early growth response 1)
- SCP2 (sterol carrier protein 2)
- RAB3B (RAB3B, member RAS oncogene family)

Set: 16510604-Table2
Study: PMID:16510604
Link: http://genesigdb.org/genesigdb/signaturedetail.jsp?signatureId=16510604-Table2
